central nervous system myelin formation (GO:0032289)
Danio rerio, FishEnrichr library GO Biological Process GeneRIF Predicted zscore

Set type: genes predicted for the term from their co-expression with genes already linked to it

Genes (55):
- abrab (actin binding Rho activating protein b)
- appb (amyloid beta precursor protein b)
- asic1a (acid sensing ion channel subunit 1a)
- atp1a2a (ATPase Na+/K+ transporting subunit alpha 2a)
- cap2 (cyclase associated actin cytoskeleton regulatory protein 2)
- ccdc80 (coiled-coil domain containing 80)
- celf2 (cugbp, Elav-like family member 2)
- clcn2b (chloride voltage-gated channel 2b)
- col12a1a (collagen, type XII, alpha 1a)
- col12a1b (collagen, type XII, alpha 1b)
- col1a2 (collagen, type I, alpha 2)
- dok7b (docking protein 7b)
- egfra (epidermal growth factor receptor a (erythroblastic leukemia viral (v-erb-b) oncogene homolog, avian))
- foxo1a (forkhead box O1 a)
- gbp4 (guanylate binding protein 4)
- gpr4 (G protein-coupled receptor 4)
- homer1b (homer scaffold protein 1b)
- hsp70.3 (heat shock cognate 70-kd protein, tandem duplicate 3)
- hsp90aa1.2 (heat shock protein 90 alpha family class A member 1, tandem duplicate 2)
- il6st (interleukin 6 cytokine family signal transduce)
- irx3b (iroquois homeobox 3b)
- ldb2a (LIM domain binding 2a)
- lgr4 (leucine rich repeat containing G protein-coupled receptor 4)
- lhx9 (LIM homeobox 9)
- lrp5 (low density lipoprotein receptor-related protein 5)
- ltbp3 (latent transforming growth factor beta binding protein 3)
- lurap1 (leucine rich adaptor protein 1)
- mef2cb (myocyte enhancer factor 2cb)
- msi2b (musashi RNA-binding protein 2b)
- mul2 (mitochondrial E3 ubiquitin protein ligase 2)
- ncor2 (nuclear receptor corepressor 2)
- npnta (nephronectin a)
- nr4a3 (nuclear receptor subfamily 4, group A, member 3)
- nr5a1a (nuclear receptor subfamily 5, group A, member 1a)
- nsfa (N-ethylmaleimide-sensitive factor a)
- pdgfrb (platelet-derived growth factor receptor, beta polypeptide)
- pdlim5a (PDZ and LIM domain 5a)
- pdlim7 (PDZ and LIM domain 7)
- per2 (period circadian clock 2)
- pkd2 (polycystic kidney disease 2)
- quob (quattro b)
- runx1 (RUNX family transcription factor 1)
- scube1 (signal peptide, CUB domain, EGF-like 1)
- serpine1 (serpin peptidase inhibitor, clade E (nexin, plasminogen activator inhibitor type 1), member 1)
- sim1a (SIM bHLH transcription factor 1a)
- slit1a (slit homolog 1a (Drosophila))
- slit2 (slit homolog 2 (Drosophila))
- smyd1a (SET and MYND domain containing 1a)
- spred2b (sprouty related EVH1 domain containing 2b)
- tcf7l2 (transcription factor 7 like 2)
- tgfbi (transforming growth factor, beta-induced)
- trpc1 (transient receptor potential cation channel, subfamily C, member 1)
- twsg1a (twisted gastrulation BMP signaling modulator 1a)
- vgll2a (vestigial-like family member 2a)
- vwa2 (von Willebrand factor A domain containing 2)
